# GO0032281 alpha amino 3 hydroxy 5 methyl 4 isoxazolepropionic acid selective glutamate receptor complex

Organism: Homo sapiens
Source: miEAA, miRWalk GO mature

microRNAs (11):
hsa-let-7c-5p, hsa-miR-192-5p, hsa-miR-335-5p, hsa-let-7b-5p, hsa-miR-26b-5p, hsa-let-7d-5p, hsa-miR-484, hsa-miR-7-5p, hsa-miR-92b-5p, hsa-miR-181b-5p, hsa-miR-652-3p
